Relations of Homo sapiens ZNF799 in curated interaction databases, through Pathway Commons

ZNF799 interacts with TRIM28 (BioGRID) [PMID 33961781].